Organism: Mus musculus
Source: miEAA, GO Annotations indirect mature

microRNAs (20):
mmu-miR-124-3p mmu-miR-128-3p mmu-miR-129-5p mmu-miR-17-5p mmu-miR-181a-5p mmu-miR-1897-5p mmu-miR-201-5p mmu-miR-223-3p mmu-miR-29a-3p mmu-miR-3110-3p mmu-miR-335-3p mmu-miR-34a-5p mmu-miR-34b-5p mmu-miR-425-5p mmu-miR-466f-3p mmu-miR-466q mmu-miR-467f mmu-miR-5101 mmu-miR-669c-3p mmu-miR-692

microRNA set: regulation of action potential (GO:0098900)
